macula
Danio rerio, FishEnrichr library Anatomy GeneRIF

Set type: genes linked to the term through PubMed papers that mention both

Genes (10):
- vhl (von Hippel-Lindau tumor suppressor)
- otx1 (orthodenticle homeobox 1)
- aldh1a2 (aldehyde dehydrogenase 1 family, member A2)
- trpv4 (transient receptor potential cation channel, subfamily V, member 4)
- fgf5 (fibroblast growth factor 5)
- pax5 (paired box 5)
- aldh1a3 (aldehyde dehydrogenase 1 family, member A3)
- atp1b3a (ATPase Na+/K+ transporting subunit beta 3a)
- oc90 (otoconin 90)
- sox10 (SRY-box transcription factor 10)
